Organism: Rattus norvegicus
Source: miEAA, GO Annotations indirect mature

microRNAs (4):
- rno-miR-146a-5p
- rno-miR-151-5p
- rno-miR-351-3p
- rno-miR-672-5p

microRNA set: tumor necrosis factor receptor superfamily binding (GO:0032813)
